GO term: regulation of erythrocyte differentiation
Species: Canis lupus familiaris
Database: Gene Ontology annotations
Description: Any process that modulates the frequency, rate or extent of erythrocyte differentiation.
Identifier: GO:0045646
Synonyms: regulation of RBC differentiation; regulation of red blood cell differentiation
Parent terms: is a regulation of myeloid cell differentiation
Regulates: regulates erythrocyte differentiation
Child terms with annotated genes: regulation of definitive erythrocyte differentiation (2); regulation of primitive erythrocyte differentiation (1); negative regulation of erythrocyte differentiation (7); positive regulation of erythrocyte differentiation (15)
Aspect: biological process
Evidence codes: IBA biological aspect of ancestor; IEA electronic annotation; ISS sequence or structural similarity

Genes annotated directly (4):
- CDK6 (cyclin dependent kinase 6): involved in, IEA
- HSPA9 (heat shock protein family A (Hsp70) member 9): involved in, IEA; ISS
- P4HTM (prolyl 4-hydroxylase, transmembrane): involved in, IBA
- SPI1 (Spi-1 proto-oncogene): involved in, IEA

Further genes annotated to more specific terms (22):
ABCB10 ACVR1B GATA1 GLUL HMGB2 HOXA5 INHBA ISG15 KAT7 KDM1A KLF13 LDB1 MAFB MED1 MIMS2 PRKDC PRMT1 RHEX STAT3 ZFP36 ZFP36L1 ZFPM1
